Organism: Homo sapiens
Source: miEAA, miRPathDB GO Biological process mature

microRNAs (5):
hsa-miR-190a-3p, hsa-miR-223-3p, hsa-miR-410-3p, hsa-miR-490-5p, hsa-miR-9-5p

microRNA set: regulation of astrocyte differentiation
